Relations of Homo sapiens HDAC3 in MSigDB transcription factor motif sets, through Pathway Commons

HDAC3 has its expression controlled by AHR; BACH1; BACH2; GATA2; HIF1A; JUN; MAZ; MTF1; NFE2; SP1; SP3; TCF3; ZEB1.